pICln-Sm protein complex
Xenopus tropicalis, Gene Ontology annotations

A protein complex that contains pICln (CLNS1A) and several Sm proteins, including SmD1, SmD2, SmE, SmF, and SmG.

Identifier: GO:0034715
Synonyms: 6S pICln complex
Parent terms: is a Sm-like protein family complex; part of cytoplasm
Aspect: cellular component
Evidence codes: IBA biological aspect of ancestor; IEA electronic annotation

Genes annotated directly (1):
- clns1a (chloride channel, nucleotide-sensitive, 1A): part of, IEA; IBA

Genes annotated directly: part of, IBA (4):
snrpe, snrpf, snrpd2, snrpd1
